# taking

Organism: Homo sapiens
Source: Harmonizome dataset GeneRIF Biological Term Annotations
Set type: biological term
Association: gene-biological term associations from literature-supported statements describing functions of genes
Measurement: association by literature curation

Genes (72):
ABCA1, ABCB11, ADIPOQ, APOA1, APOE, APP, BCL11B, CETP, CHGA, COMT, CRP, CTNNB1, CYP2C19, CYP3A4, DPYD, DRD4, DSP, EPHX1, ESR2, F8, FCGRT, FMR1, FOLH1, GAS6, GAST,
HLA-G, HNF1A, HNRNPA2B1, HPSE, HTR2C, HTR3B, IFNA2, IGF1, IL4, IL6, ITGB3, KCNH1, KLK3, MC4R, MIR21, MMP3, MTHFR, NTRK1, ORM1, P2RY12, PDCD4, PDIA3, PEBP1, PIK3CA, RETN,
RREB1, SCARB1, SF1, SLC22A6, SLC6A3, SLC6A4, STAT3, TGFB1, TGM2, TNFSF11, TOP2A, TP53, TPH2, TPMT, TSC22D3, U2AF1, U2AF2, UGT1A8, UGT1A9, VASP, VDR, VWF
